# OVKATE OVARY

Organism: Homo sapiens
Source: Enrichr library Cancer Cell Line Encyclopedia
Set type: genes highly expressed in a cancer cell line relative to other lines
Resource: https://portals.broadinstitute.org/ccle/home

Genes (239):
ABLIM2, ADAMTS15, ADAMTSL3, ADORA1, ANGPTL1, APOA1, AQP5, ARK2N, ASCC1, BBOX1, BCAM, BHLHE41, BPIFA2, BTC, C1orf210, C20orf204, C9orf50, CACNG4, CAPS, CATSPERE, CCDC146, CCDC148, CCDC158, CCDC6, CCDC8,
CCDC85A, CCDC89, CCL28, CDH18, CDH6, CDKL2, CFAP126, CHRDL1, CILP, CIRSR, CLDN16, CLIC5, COL23A1, CP, CPLANE1, CRB2, CYTH3, DEFB1, DEFB124, DHDH, DIRAS2, DNAI7, DOK5, DOK7, DRC11,
DSC1, DYDC2, EFCAB13, EGFL6, EGOT, EMX2, EMX2OS, ENDOU, EPHB1, EPHX3, ERBB4, ERICH5, FAM107A, FAM181A, FAM227B, FAT3, FBLN7, FIGN, FLG, FLJ32955, FOLR1, FOLR3, FOXS1, GABRG3, GALNT17,
GAS1, GGTA1P, GK5, GRIN2A, GUCY1A2, GUCY1B2, HAPLN3, HECW1, HEY2, HOXD1, HOXD3, HRCT1, HSPB2, ICA1L, IDNK, IFT70A, IFT70B, IGF1, IL40, ITGB6, KAZN, KBTBD12, KCNB1, KCNK15, KIAA0232,
KLHDC8A, KLHL14, KLK5, KLK7, KLK8, LCN12, LEMD1, LHCGR, LINC00472, LINC01558, LIX1, LOC100505547, LOC100505650, LOC100505710, LOC100506622, LOC100506684, LOC100506834, LOC100507094, LOC100507213, LOC100507218, LOC100507516, LOC100652994, LOC255167, LOC283392, LOC284804,
LOC401022, LOC440993, LOC441179, LOC728978, LPP-AS2, LRRC63, MAJIN, MAL, MAML2, MDH1B, MEIG1, MEOX1, MESP1, MSLN, MUC16, MUC20, MYO3B, NDST1, NDST3, NECTIN3-AS1, NIPSNAP3B, NOXA1, NOXO1, NPR1, NRG4,
NTNG1, NYAP2, OPRPN, OSBPL11, OTUD7B, PALMD, PARD3B, PAX8, PCTP, PGGHG, PHC3, PKNOX1, PLA2G7, PLEKHB1, PPP3CA-DT, PRIMA1, PTGDS, PTGS1, PTH2R, RAI2, RAPGEF3, RARRES1, RARRES2, RASL12, REM1,
RGCC, RGMA, RHEX, RYR1, S100A1, S1PR3, SCARA3, SCRN3, SERPINA5, SFTPD, SHISA9, SIAH3, SIM1, SKIL, SLC34A2, SLC38A4, SLC48A1, SLC4A11, SLC66A1LP, SMOC2, SMR3A, SOSTDC1, SOX17, SOX9-AS1, SPOCK2,
SPON1, SPTBN5, SPTSSB, SSX5, ST6GALNAC2, ST6GALNAC5, SUGT1P3, SUSD4, SVOPL, SYT8, TBL1XR1, TDRD9, TENT5B, THRSP, THY1, TLR5, TMCC3, TMEM100, TMEM128, TMEM130, TMEM169, TMEM178A, TMPRSS3, TMUB2, TRDC,
TRHDE, TSPAN12, TSPAN2, UBE2QL1, UPK1B, UPK3B, VEPH1, VSIR, VTCN1, WT1-AS, ZBTB6, ZNF189, ZNF385B, ZNF718
